Disease: hemochromatosis type 2A
Species: Rattus norvegicus
Database: Rat Genome Database disease ontology annotations
Description: A hemochromatosis type 2 that has material basis in homozygous or compound heterozygous mutation in the HJV gene on chromosome 1q21.
Identifier: DOID:0111027
Synonyms: HFE2A; HJV-related condition
Parent terms: is a hemochromatosis type 2
Evidence codes: ISO sequence orthology; ISS sequence or structural similarity

Genes annotated directly (1):
- Hjv (hemojuvelin BMP co-receptor): ISO from OMIM; ISO from ClinVar PMID:14647275; ISS from MouseDO
